Organism: Gallus gallus
Source: Gene Ontology annotations
Aspect: molecular function
Evidence codes: IBA biological aspect of ancestor; IEA electronic annotation

Genes annotated directly (1):
- PGLYRP2 (peptidoglycan recognition protein 2): enables, IBA; IEA

GO term: peptidoglycan immune receptor activity
Combining with a peptidoglycan and transmitting the signal to initiate an innate immune response.
Identifier: GO:0016019
Parent terms: is a pattern recognition receptor activity
